Gene set: 19356222-SuppTable1
Species: Homo sapiens
Database: Harmonizome dataset GeneSigDB Published Gene Signatures
Study: PMID:19356222
Link: http://genesigdb.org/genesigdb/signaturedetail.jsp?signatureId=19356222-SuppTable1
Set type: PubMedID
Association: gene-PubMedID associations by PubMedID of publication reporting gene signature
Measurement: association by data aggregation

Genes (22):
- FCGR3B (Fc gamma receptor IIIb)
- TREM1 (triggering receptor expressed on myeloid cells 1)
- HCAR3 (hydroxycarboxylic acid receptor 3)
- AQP9 (aquaporin 9)
- LYZ (lysozyme)
- MNDA (myeloid cell nuclear differentiation antigen)
- C5AR1 (complement C5a receptor 1)
- S100A8 (S100 calcium binding protein A8)
- REG1A (regenerating family member 1 alpha)
- BCL2A1 (BCL2 related protein A1)
- TMEM71 (transmembrane protein 71)
- PROK2 (prokineticin 2)
- G0S2 (G0/G1 switch 2)
- NCF2 (neutrophil cytosolic factor 2)
- EGF (epidermal growth factor)
- TNFAIP6 (TNF alpha induced protein 6)
- S100A12 (S100 calcium binding protein A12)
- REG1B (regenerating family member 1 beta)
- CXCL6 (C-X-C motif chemokine ligand 6)
- SELE (selectin E)
- IL1B (interleukin 1 beta)
- KLK11 (kallikrein related peptidase 11)
